Organism: Homo sapiens
Source: ScType database
Tissue: Adrenal

Expressed markers (15):
- FLT4 (fms related receptor tyrosine kinase 4)
- FGF23 (fibroblast growth factor 23)
- RP11-100L22.1
- RP13-1016M1.2
- FCN3 (ficolin 3)
- SMIM9 (small integral membrane protein 9)
- CD300LG (CD300 molecule like family member g)
- GPIHBP1 (glycosylphosphatidylinositol anchored high density lipoprotein binding protein 1)
- RP11-327L3.3
- DLL4 (delta like canonical Notch ligand 4)
- CALCRL (calcitonin receptor like receptor)
- RP1-149A16.12
- ACKR5 (atypical chemokine receptor 5)
- CCL23 (C-C motif chemokine ligand 23)
- GALNT15 (polypeptide N-acetylgalactosaminyltransferase 15)

Cell type: Vascular endothelial cells, Adrenal
